# carnitine O-acetyltransferase activity

Organism: Rattus norvegicus
Source: Gene Ontology annotations
Aspect: molecular function
Evidence codes: IBA biological aspect of ancestor; IDA direct assay; IEA electronic annotation; ISO sequence orthology; ISS sequence or structural similarity

Catalysis of the reaction: acetyl-CoA + carnitine = (R)-O-acetylcarnitine + CoA.

Genes annotated directly (1):
- Crat (carnitine O-acetyltransferase): enables, IDA PMID:15155769; IEA; ISS; IBA; 1 more

Identifier: GO:0004092
Parent terms: is a carnitine O-acyltransferase activity; is a O-acetyltransferase activity
